hCAI/II-IN-6
Homo sapiens, Probes & Drugs

Targets (6):
- IMPA1 (inositol monophosphatase 1): biochemical pActivity 8.49
- ALDH1A1 (aldehyde dehydrogenase 1 family member A1): biochemical pActivity 4.7
- CA1 (carbonic anhydrase 1): biochemical pActivity 6.66
- AMPC: biochemical pActivity 6.15
- CA2 (carbonic anhydrase 2): biochemical pActivity 8.31
- CA7 (carbonic anhydrase 7): biochemical pActivity 8.19
